globo-series glycosphingolipids biosynthesis
Homo sapiens, Biocyc, Enrichment Map gene sets

Identifier: PWY-7838

Genes (9):
- FUT1 (fucosyltransferase 1 (H blood group))
- B3GALNT1 (beta-1,3-N-acetylgalactosaminyltransferase 1 (Globoside blood group))
- B3GALT5 (beta-1,3-galactosyltransferase 5)
- ST3GAL2 (ST3 beta-galactoside alpha-2,3-sialyltransferase 2)
- UGCG (UDP-glucose ceramide glucosyltransferase)
- B4GALT6 (beta-1,4-galactosyltransferase 6)
- GBGT1 (globoside alpha-1,3-N-acetylgalactosaminyltransferase 1 (FORS blood group))
- A4GALT (alpha 1,4-galactosyltransferase (P1PK blood group))
- FUT2 (fucosyltransferase 2 (H blood group))
